Organism: Homo sapiens
Source: Human Phenotype Ontology gene annotations

Genes with this phenotype in their diseases (1):
- GK (glycerol kinase): inborn glycerol kinase deficiency (OMIM:307030, 1/1)

Phenotype: Reduced glycerol kinase activity in cultured fibroblasts
Activity of glycerol kinase (EC 2.7.1.30) below the lower limit of normal in cultured fibroblasts.
Identifier: HP:4000211
Parent terms: is a Abnormal enzyme activity in cultured fibroblasts
